Factor: hlh-15 (Helix-loop-helix protein 15)
Species: Caenorhabditis elegans
Database: GTRD 18.06
Method: at least one ChIP-seq meta-cluster of the factor in the promoter, -1000 to +100 bp from the transcription start site

Bound genes (24):
21ur-13979 atad-3 C09E7.7 C51F7.3 C51F7.4 F32E10.10 H09I01.2 K01G5.10 K12H4.5 M02F4.t1 M02F4.t2 mrps-28 nrde-2 sre-23 T02E1.9 T03F7.14 T03F7.8 T06C12.16 tasp-1 W03C9.9 Y43F8C.22 ZK265.10 ZK994.7 ZK994.t2
